microRNA set: Shisa3
Species: Mus musculus
Database: miEAA, miRTarBase mature

microRNAs (1):
- mmu-miR-1897-5p
